Organism: Homo sapiens
Source: Gene Ontology annotations
Aspect: molecular function
Evidence codes: IDA direct assay

Genes annotated directly (1):
- DTX3L: enables, IDA PMID:19818714

GO term: histone H4K91 ubiquitin ligase activity
Catalysis of the transfer of a ubiquitin molecule to histone 4 at the lysine-91 residue.
Identifier: GO:0141000
Synonyms: histone H4-K91 ubiquitin ligase activity; histone ubiquitin ligase activity (H4-K91 specific)
Parent terms: is a histone H4 ubiquitin ligase activity
